Organism: Homo sapiens
Source: Harmonizome dataset BioGPS Cell Line Gene Expression Profiles (part 1 of 2)
Set type: cell line
Association: gene-cell line associations by differential expression of gene across cell lines
Measurement: gene expression by microarray

High expression (2571):
HLA-DQB1, SRD5A2, SLC17A2, OBSCN, PLA2G5, CCDC70, CCP110, ZBTB7B, UTY, IGHV5-78, GBX1, SAMD4B, HLA-DMB, ARHGAP44, ACACB, PLA2G2F, NAT2, EFCC1, TRMT44, TPSAB1, TAF4B, NCR1, PRTN3, AFF3, RPAIN,
GPR68, ACOT11, NR5A1, RPGRIP1, SMAD5-AS1, PRPH2, NTN1, HGC6.3, TAPT1, MORN1, SLC4A5, SLC4A1, FGR, IL9R, MAML3, PRR34, HLA-DOA, HLA-DOB, HLA-DQA1, CHRNA4, CHRNA6, TTC21B, CCNP, FBXO41, LRRK1,
P2RX5, NRIP2, CHI3L2, CLSPN, IL10, ZNF142, TAT, DAB1, CRHR1, FCHO1, NSD3, RPS28, SNAPC4, POU2AF1, IL33R, MRAS, APOC4, NIPAL2, PACC1, SPO11, CAMK2A, MAP3K19, C3orf18, MRPS18C, ADAMDEC1,
NOX5, CYSLTR2, CRTAC1, VNN3P, HHLA1, KCNS1, TCTN1, IRAG2, GPR12, SIT1, GP2, KCNA6, RGS13, OR10J1, GRIN1, CNPY4, PRKACG, GNA14, CCL22, CCL25, ACRV1, MYOD1, FOXH1, CFAP410, APBA1,
ACBD4, CCDC7, PYHIN1, DES, LRP5L, GNG7, GNG3, CIDEC, GPR50, WNT2B, CBLIF, PRKG2, ACSM5, IHH, ASH1L, TBC1D29P, SLC27A5, EXOSC1, H3C1, ACAD10, PIK3C2G, WT1-AS, PNMT, GH1, CHRM4,
MGAT3, SLC5A5, CCDC28B, GEMIN7, CLCA1, GCM1, CHAD, ADM2, TRPM6, TFDP3, CD84, PIK3R5, ANKRD2, KCNH4, HLA-DMA, ZNF821, SDHB, LHB, YWHAH-AS1, GEMIN8, PADI1, GRIP2, SHBG, MMP11, MMP19,
IL37, SLC35E2A, ZNF646, MRNIP, NEUROD1, MAP4K1, MS4A12, IQSEC2, VPREB3, ASTE1, FCGR3B, CD22, RBP3, GRM8, GRM2, EFR3B, FLT1, PRKY, KRTAP4-7, ST8SIA2, MAST3, CD180, RNASE2, FGF6, RAMP3,
NDUFB8, DCHS2, NCR2, SPACA1, CLEC16A, ALOX12P2, DNAJA4, CHD2, PRDM11, GRIN2C, TAS2R14, HLA-DRB1, HLA-DRB6, ENTREP2, ZNF154, CRYGB, LGI2, TCP10L3, CCDC33, IGHM, RLN1, CR2, CR1, GOLGA2P5, G6PC1,
MICOS10P1, ACTL7B, CD74, ARPP21, PRLH, MGC2889, FSCN3, ZNF552, CA7, RAPSN, H2BC14, H2BC15, ARHGEF15, RBM6, LYZL6, CEPT1, PMFBP1, VAMP1, NPRL2, CIITA, SSTR2, RPL27A, PHKG1, NEU3, ADH1A,
SCNN1G, HLA-DPB1, ASB13, KSR1, RPLP2, KCNJ9, FN3K, UNC13A, GJB4, PTAFR, WDTC1, BLK, NCF1C, NOD1, OR2B6, CEP295, PITPNM3, PDYN, SUV39H2, NDST2, OR1A2, GFRA4, FBXW4P1, CROCC, CD207,
SPINK2, RSPH6A, CCN6, CD19, LRRTM4, SCN2B, A4GALT, CTRL, ZNF506, CEMP1, PVT1, PLEK, TNFRSF13B, MYO7B, PDE6G, BBC3, CRTC1, AGTR2, KHDRBS1, GJA5, CFHR2, CFHR4, ZNF589, PIGR, AKAP5,
KLHL35, OVGP1, LOC100506469, ACR, HAAO, SERGEF, ZCWPW1, PTTG2, COL10A1, MIER2, CCIN, PTPRT, ZNF280B, DIPK2B, CLDN5, BIK, CRLF2, INO80D, LINC00260, DAO, PIK3CD, NPHP1, DRC4, SCN10A, SP140,
FAABTP, HLA-DRA, MTMR8, S1PR4, RPL14, RPL17, RPL18, IL9, SLAMF7, SPARCL1, CCDC121, KDM4A, CDSN, SLC10A1, TACR1, PGLYRP4, ST3GAL2, MPPED1, ZNF460, GPR135, GDF9, LTB, CNTN6, FBXO24, VPS33A,
TEP1, CYP2A7P1, C1QA, CD72, UNC119, SLC49A3, DOK3, FAM30A, RDH5, CYLC2, USP48, RPS6, SMPX, TMPRSS6, GIPR, SLC2A5, FMO2, CASZ1, KRT83, HEYL, DUSP2, SPIB, RCVRN, CXCL10, CAPN9,
C6orf47, SNX15, GRHPR, ITGAX, SLC15A2, KIAA1614, RFPL1, DNAJC11, KCNA4, FPR3, CCDC25, LRRC37BP1, TNFSF9, CDK11A, MARCHF1, ARL15, CABP1, MATN4, SYT13, SETD1A, DMTN, TPMT, RALYL, NBEAL2, SWAP70,
EAF2, RPL38, DAZL, SIRT2, EBI3, SDHAF1, CCL24, GRPR, ZNF76, BTNL3, SDR39U1, ZNF214, FGF22, PRDM16, MAB21L4, TOP3A, NECAB2, RPS11, FSHB, UBE2D4, CFAP46, TUBA4B, PCSK7, OMG, KPTN,
VENTX, FAM135A, CWH43, WHR1, IFNAR2, ELANE, HK2, ATAD3A, EIF4G3, ZNF219, EZH1, TULP2, GSK3A, ADCY3, EIF1AY, BTAF1, DCAF1, LIPE, LOC729164, TXNL4A, MATN1, VEGFD, ALDOC, HIP1R, CEP85,
TRAF3, HOXB1, METTL3, LRP6, ASIC2, HROB, USP34, FAM216A, SLC30A5, PIP4K2A, PGF, UIMC1, PNLIPRP2, HECW1, UBE2O, EIF5A, UTS2, IGSF9B, HOXD12, RFX5, ANGPT4, THOC1, PCNT, UQCRB, EEF1A1,
IFI30, PLAAT2, HTR4, CSNK1G2, CHRNB2, MANBA, PHACTR4, FAM117A, USP6NL, MAST2, GABRR2, MRPL4, TTPAL, TMEM242, CRISP1, PPP1CC, CACTIN, DIP2A, KIAA0894, SETD2, ME2, CCDC71, RPL31, COX10, DENND4B,
CRCP, CTNNBIP1, ARHGAP33, CTRB2, MTO1, ATP5F1D, TRAPPC14, HLA-F, CAPN10, TCF20, PAK5, SCN4A, PSMB2, RPL11, FKBP6, TARS2, ARMC6, MUC8, REST, LILRB3, MOBP, CRY2, LINC01565, PKMYT1, PRB1,
KLHL18, AQP4, IGHG1, NRAP, CSK, SECISBP2, KAT2A, ZNF236, CDY1, FANCA, SGSM3, B3GNT4, HNRNPDL, GABRA1, RPL26, BCL6, IGKV4-1, SNHG3, PNLIPRP1, GALR1, SPAG11B, LDHC, TLL1, MS4A2, GTPBP3,
ASMTL, PEX5, SRRM1, UQCR11, CCDC85B, CYRIB, FASTKD1, MPP3, ARGLU1, OR2F1, MRPS27, ZBTB25, ALPK1, UTP3, BDH1, SYNE2, MTMR10, MAP3K8, RPS17, ALKBH4, METAP1, CACYBP, PANK4, MTMR7, ENTPD4,
TRAPPC8, RAB3IL1, PLEKHJ1, ETV7, YBX3, DUSP22, TRIT1, SUGP2, TFEC, ARMC7, HTR6, TCTN2, CNGB1, ANKRD27, FBRS, PCDH12, DHDDS, LGTN, TMUB2, MYL10, DYRK3, IPO13, LUC7L, NPFFR1, USPL1,
DMTF1, PYGO1, MCUB, DCLK2, PCDHA9, PADI4, GNG13, KNL1, CBFA2T2, FLRT1, PMCHL1, ZNF701, CD79B, MMP25, CXCL13, GAD2, CAV3, KCNH6, C11orf16, ARMCX4, GNRHR, CYP11B2, TMEM212, BTG4, EVI2B,
ADCY10, EXD3, OR7A5, ADGRD2, ZIM2, DEFA5, DMRT1, GDPD2, FCRL2, ANKRD55, PIDD1, AICDA, ALDH5A1, LRP2, C8B, MUC4, KLK2, TEX11, P2RX1, ADARB2, CNGB3, SCARF1, MS4A1, KCNN3, RASGRP3,
LRRN2, LMOD1, SCGB1D2, PHF7, OR1E1, CLEC4M, MEFV, CD53, SLC11A1, ADAM7, ADAM5, MKRN3, UGT2B15, VNN2, GPR18, EPB41L4A, EDN3, SLC13A3, ARHGAP25, CCL23, ACOXL, GP1BA, NAG18, OR3A1, COL11A2,
ZNF471, MCF2, CALML3, H3C7, PSORS1C1, ALDOAP2, AP4E1, EXOC6B, RHAG, CD80, TSKS, LINC00339, MSH4, ACAN, ADRA1A, ADRA1D, TGM3, LOC100294145, GLRA1, GUCA2A, KCNK12, ZPR1P1, RHPN1-AS1, LTB4R, DKK2,
TET3, NOCT, PVALB, DNAH2, STAP1, ANP32A-IT1, PRDM2, BRME1, SCAI, AIPL1, SPX, KRT76, NT5M, KLKB1, HEXA-AS1, GLRA3, CAMK1D, CACNB4, TRGV5, GCKR, KIR2DL5A, CARTPT, TAS2R1, SSTR3, PCDHB17P,
SIGLEC6, SIGLEC7, FOLR2, TCL1A, SLC15A1, CCL4, RIPOR2, ZBTB48, CRISP3, CASP5, SOX15, NDST4, GFRA3, GFRA2, CRB1, KLRK1, FCGR1BP, CHRNE, TREM1, LOC100287387, MYL11, ZNF747, PDE6B, LY86, CCKAR,
GPR4, SLC22A14, FAM153A, SOX21, RBM34, CCDC81, MTNR1A, ACHE, IRF8, TAF6L, FCGR2B, CD79A, LINC00652, NR1I2, BRSK2, GZMB, SLAMF1, CFAP43, LSP1, RASAL1, GABARAPL3, GLI1, SASH3, SOCS1, MUC3A,
PIM2, ALOX5, MAP6D1, L3MBTL1, ZDHHC8BP, EMILIN2, NHLH1, ST7L, CYP2C8, KCNQ4, KIR2DL1, KIR2DL4, CLDN18, PIM1, BMPR1B, SFTPA2, GSTA3, LAIR2, MED25, KIR3DX1, CCDC9, FUT6, AGBL3, COX5B, GPR15,
SIGLEC8, BRS3, KIF17, AZU1, HNRNPUL2, SPOCK3, CD226, CCL7, PCYT1B, ZNF442, N4BP2L2-IT2, POU6F1, RPGR, APIP, ATP8A1, LHCGR, SSBP1, ARVCF, REG1B, TFAP4, DNAH6, CACNB2, SPICE1, BTBD8, ESRRA,
MBTD1, TCF3, RNF8, ZNF85, ST20, CD8B, FAM13C, DDR1-DT, CCR8, PDE12, RASL10A, SYNGR3, WNT10B, TBXA2R, HOXB3, CACNA1D, GRIK1, DAZAP1, CA1, CXCR6, SERPINI2, CLN8, ZIC4, TFB1M, CDC14A,
YEATS2, MAPK8IP3, ZNF550, DNPH1, GUCY2C, NIN, WDR62, TNPO2, TNP2, PPAN, MAGEB3, FAM162A, RPIA, CEACAM8, IRF2BP1, SRPK3, ZNF444, FABP2, NDUFA10, CDKL2, RHO, DESI2, PPM1A, AFDN-DT, FRS3,
VPS52, S1PR5, CRYAA, HOXC13, SPN, H1-6, RPS9, BAHD1, NACA4P, POLR1C, SELE, PAQR4, SLC25A4, SDAD1, SIRT4, DFFA, ACSL6, IQCC, SZRD1, SSX7, SLC14A2, IPPK, INPP5E, PHF24, TYK2,
CCDC22, ELAVL3, NOP56, EIF3M, CFAP68, TASL, XPNPEP2, SEMA3E, PLEKHG6, EVX1, DNMT1, INTS11, DMP1, BICRA, MSI1, DLEC1, MIA2, RASAL2, DNAH3, SNX29P2, LTA4H, ARHGEF18, ASAP3, SNTG2, TMEM144,
SNRNP70, MNMIP1, CEP104, CYLC1, ZNF287, HLTF, DUS2, FAXDC2, TINF2, NMU, HADH, PMPCB, ATP6V1B1, MTHFR, IQSEC1, KLK3, RBBP8, IGKV3-20, BSN, ARPC2, WDR43, CEP152, SPG21, SAP30, MAP3K10,
PRB4, RGS11, IFNA1, DNAJB12, HAUS2, SS18L2, PPP1R8, SPATA1, EDDM3A, NR2C1, SRF, ELOA, SPATA31F2P, RBFA, SAMHD1, ZNF384, VPS39, CSRP3, SPACA9, CLDN8, CD82, MINDY3, TEF, WIZ, RBM38,
CLPP, SLC25A16, NDUFAF5, H2BC3, ITGB7, RBM17, EXOSC7, FKSG49, NNAT, DDB2, GTF2F2, CLK3, ELOB, NTRK3, SIRT5, IL19, PIGQ, ZNF221, ATP11A, ZNF254, TBC1D22A, METTL8, BAZ1B, TWF2, MMP28,
DCK, PKD1P1, KRTAP1-3, CD83, FAM182B, POU1F1, OR2H2, MBD3, HGFAC, CASP9, BCS1L, CRYGC, ZNF407, DDX6, PKDREJ, HES2, LRCH4, ASB8, KIAA0408, RAP1A, MTRF1L, ALOX12, C2orf68, PFKL, HILPDA,
VIPR2, STUM, APOBEC3G, H2BC13, ARSD, MIIP, FOXO4, POU5F1P4, TCL6, SERHL2, TPSD1, NPY4R, MRPL48, HP, FPR2, NFATC4, RAPGEF3, PARK7, PLCG2, RASGRP2, CDH8, PSG11, GRM7, CEP41, PHOX2B,
GSDMB, LOC51145, CD27, SLC38A3, VAV1, TP63, HERC3, CDKN2A-AS1, RELB, SST, RNF121, C6orf15, CUZD1, RASGRP1, TPSB2, HPX, IL21R, FAM163A, TPSG1, CXCR1, KIF21B, SV2B, PTENP1, PIK3IP1, RGS14,
CSF2RB, SPTBN4, UNC93B1, LINC03124, SFI1, CSPG5, DNAI4, CDON, ALOX5AP, CD86, FEV, FES, OR2H1, CYP3A43, BTN2A3P, INPP5D, GPRC5D, IGHD, LPA, GPD1, CLEC2D, MMRN1, CD38, CD37, ADAMTS12,
RHOH, PRSS22, ARID5A, HAND1, SAA3P, MAP2K7, NPY6RP, HLA-DPA1, LGALS2, CYP26A1, H2AP, NEB, OXCT2, SLC28A3, SLC2A11, CYP4F12, SPRR1B, OGN, BCL7A, CHGA, TTN, PAX5, PDZD7, NHERF4, PRO2964,
GLYAT, BTK, CAMP, SPAM1, RXFP3, TSPOAP1, SEPTIN6, CD6, MYT1L, TRANK1, CDX1, CD48, CD40, IDO1, CATSPERG, DEPDC5, TOP3B, SLC12A3, CCR7, ATP2B2, TACR2, ASIC4, AIM2, KIAA0509, GPSM3,
BNC1, CLDN15, ACAP1, ITGAL, TBX10, CYP2A6, MYF5, CXCR5, CALCR, GYPA, SPTBN5, LOC57399, LAMB4, LOC100131532, PPBP, TSPY1, TRPC3, CORO7, PRDM9, CLCA2, CLEC7A, PPARA, AOC3, STEAP4, EXOG,
DCX, TSC1, N4BP2L1, THG1L, SLC44A1, KIF24, PCF11, MDN1, LILRA2, PELI1, LRRC2, CLCA3P, PTCD3, UNC45A, MDM4, IGLL3P, RPL15, EFHC2, COPG2IT1, PELP1, SF3B3, POLR1F, PLEKHM2, FNBP1, SEC14L3,
CISD1, HMHB1, NGLY1, RUNX3, RNF126P1, XKR8, LRP1B, PPP2R5C, CSN2, NAALAD2, FUZ, NADK, DESI1, CLCA4, CEACAM7, ZNF609, ZNF267, PDHB, THNSL1, RPL9, OR11A1, LUZP2, RAB33B, KCNA3, SPRR1A,
ZFPL1, DGKE, GTPBP10, PRB3, USF2, ZNF324B, CYBB, CFAP70, APOA4, FBXL4, CD163, NFKBIL1, XPNPEP1, RUSC2, NCKIPSD, MANF, DGLUCY, IL17RA, TKTL1, CXCR2, PFAS, PSMB10, RABGAP1L, EIF4B, REPS1,
ZNF639, MPC1, SLC66A2, GP1BB, JCHAIN, UPF3A, PAM16, DRG2, INTS14, GMPS, XYLB, ECSIT, FBXW10B, TSHR, SLC6A2, ZMIZ2, ZNRF4, RNPEPL1, ERH, ZNF155, POLDIP2, PDE6C, BTBD7, GP6, RBM15B,
C1QTNF3, ZNF80, IVL, PTGER4, SH2B2, SLC19A4P, PIN1P1, MYH4, GATD3, ALDOB, KRTAP5-8, KDM4C, FGF16, REEP4, RGSL1, MAU2, GRN, KRT75, TEX12, TMEM123, RPL22, RANBP3, SNX11, SERPINB13, LOC100287590,
MYRIP, AMELX, TBC1D1, EZH2, HOXC8, SHCBP1L, CD70, AFM, SNRPC, PF4V1, CIC, URI1, ACADM, MTIF2, ADIPOQ, ZNF692, PITPNB, H3C12, ATP5F1C, LRIG1, ROCK1, TUB, PNPLA2, HCAR3, AAAS,
RPL21, CARD9, CKAP5, DHX34, EEF1E1, ZNF492, RING1, ERCC3, PGAP2, NAAA, RNF123, GRWD1, ZFHX2, CNTNAP2, ZNF337, CHMP7, CDHR1, PMS1, ACTL7A, CPN2, HDHD5, MYOZ3, MCM3AP, RAB20, RPS3A,
PKD2L2, CUX2, LILRP2, AMBN, SBSPON, PAX1, CX3CR1, SKIL, KDM5C, SFTPC, IQCB1, IGH, PLCXD1, SFXN1, SLC22A13, EPS15, NPAP1, LOC100505650, GPR3, NXPH3, MCPH1, MUC6, L2HGDH, MKNK2, COL4A3,
TESPA1, LOC100127886, LATS1, SIDT1, ITGB3BP, QRICH1, CUBN, ZSCAN12, ZNF528, NOX1, GREB1L, GPATCH4, AURKC, OCM2, NPVF, APOL3, ZBP1, FAM76A, LILRB1, SEMA3G, EVI2A, PLA2G6, CNR2, WDR19, PAH,
RGS6, HSD11B1, CTSG, CFAP69, OSBP2, KCNN1, HCLS1, CD52, PTPRCAP, RGS16, APOM, BANK1, RORC, ROR2, IGKC, COL5A3, LAT2, PIK3R2, ALLC, ADAM28, APOA1, CD3E, RNASEL, DSCAM, HBB,
CA14, GIMAP5, EFNA3, CD300A, ATPAF2, TRAC, TNNT2, KREMEN2, H2AC17, CD1B, CELF3, SLC26A1, COLEC10, GJA4, CES3, ACTA1, TFEB, PCK1, PPP1R16B, BLNK, SLC22A8, KHDC1L, OCLM, RAB30, RDH8,
ZNF223, IGL, C3AR1, CES1, LGALS14, PLAC4, TSBP1, CD5, IFNA4, CHRNA10, LIME1, COLEC11, CDK5RAP3, MSMB, PLAAT4, HSD17B7, ERG, PNISR, ZNF750, DRD2, SLC25A17, CA3, RNF167, EIF2S3, TMT1A,
FAM186A, TFDP2, IFNA8, UVRAG, HABP4, ZNF318, PPP1R3A, CHKB, VIP, TNFRSF11A, USP32, SYNGR2, ATG16L1, TAF13, TNFSF15, SIK2, ZSWIM1, GNRH1, UBASH3A, POU5F1B, TCERG1, ASIC3, LCOR, SUPT20H, HNF4G,
TERT, PDK1, ZBTB40, OPRM1, NOAZFP, CYP2C18, SMARCA4, ACTMAP, PDIA2, AK4, TLX3, SERPINB10, TSSK2, REV1, JRKL, PAN2, PRKRIP1, NOP16, FFAR2, ZNF721, SPIDR, RPL7, LPO, ALKBH1, POU6F2,
PHC3, TUSC2, POM121L9P, CAMK4, ATXN2L, RPS12, LOC647070, ERP44, IL5RA, MRTO4, FCN2, MYH1, TMEM183A, SCG3, SLC24A2, NOL9, TTC4, AQP8, CORT, MYO15A, ZNF212, MBD2, SETDB1, LMF1, IL4R,
RPS21, APOL2, BAZ2A, ANP32A, ID2B, KIAA0040, PACRG, CEP192, RGS1, NDUFA7, YIPF2, CABP5, RRP1, POGZ, PEX16, RAG2, NDUFB5, ACTN3, TUBA3C, KCNJ13, KRTAP9-9, SUV39H1, FCN1, SNW1, MYCL,
SHPK, NUBP2, MOG, CUEDC2, DHTKD1, HHLA2, PDHA1, PEAK1, MED22, KIR3DL3, LOC399491, ITGA1, NSG2, LLGL1, EGR4, NSA2, ZNF574, NSUN5P2, REXO4, ATP5MJ, SYNPO2L, TOMM40, HMCES, ERN2, ACACA,
CROCCP2, NEUROD6, SAFB2, AKAP4, HDAC7, HMGXB3, DNAAF2, MRPL34, RGS19, DENND4C, FGF7, CNTNAP1, DGKD, SENP6, SLC9A1, ATP4A, TCP1, CENPM, AP1G2, APOBEC2, AK2, ACTN2, SLC8B1, INTS8, ZNF197,
B9D1, HBZ, CHRNA1, H2AC25, NDUFAF4, BMP2K, CCRL2, CLASRP, NLRP3, DNAJC4, TOR3A, HCG9, F2RL2, ATP5PO, DDX17, FANCI, MTERF3, MLH1, GTF3C5, COMMD3, MPC2, PFKM, LEFTY1, BTC, POLL,
LRRC36, KMO, SIRT6, SIPA1L3, SFRP5, ATP1B2, TMEM131L, FYB1, C8A, PRSS1, TMEM186, FRY, SLC17A7, SYP, SLN, AIF1, GSTA1, SCUBE2, PTPN22, PCDHA10, KLK11, SNCG, CD248, ARG1, CST4,
AZGP1P1, LPAR2, LST1, IL36RN, CYP2J2, SLC8A1, MFNG, LOXL3, TRAF1, WAS, MYO1A, TTLL3, CACNB1, H2BC8, TLX2, MEF2C, LMO3, KRT20, NDST3, TEX13B, PRELP, CYTIP, ADAMTS2, VCX2, SELPLG,
HOXC5, UGT2B28, MC1R, OVOL1, CACNG4, PTK2B, SELL, SEMA4A, KIR2DL2, BCL11A, HAO2, CD96, TFR2, NPR1, MRPL52, PRLR, ZNF669, FLCN, TSGA10, CTNNA3, METTL17, CRYBB2P1, PNOC, SULT1A2, ALOX15B,
MTTP, UPF2, CSN1S1, BCAM, ERO1B, SLC25A20, TMEM161A, RNF208, DUSP13B, BTN3A1, CALCA, TRAT1, LCP1, CRYBB2, CARM1, LRRC14, CCL11, NOP14, CRYBG2, ADAM3A, P2RY10, CHST8, CYP2A13, NOVA2, MTM1,
APOL5, GGA2, KIF25-AS1, STXBP5L, LHX3, ATP8B1, MZF1, ST8SIA3, OGFOD2, TCP11, PLN, MYOZ2, VRK1, PARP16, BPNT1, LRRC75B, POU4F2, EXOSC10, LAS1L, EFCAB11, AGPAT5, PCGF3, TIMM44, TTC38, SUPT16H,
NPAS3, ABHD3, ANAPC5, LRTM1, MYNN, NECAP2, PFDN4, SUPT5H, DMC1, TNK1, PPP4R4, RAB3GAP2, IL12RB1, ZNF710, PRPS2, SLC26A4, TGS1, EEA1, SLCO1B1, MFN1, TNIP3, GTF2E2, ZNF81, PAXBP1, TMEM176A,
ORC6, RIBC2, ZMYM3, NPM3, PSMB8, PAPPA2, ABCB11, CEP43, GOT2, CPS1-IT1, NDUFV1, UBTD1, DNAJA3, CHCHD7, TRPM1, BIRC3, HPR, GAST, ZNF419, SULT1B1, PSMG2, UBE2NL, NCAPH2, ADH1C, CRISP2,
PSME1, HSD17B8, CCDC102B, OSBPL8, COX7B, RPL23A, MTCL2, TMEM74B, RITA1, PADI2, RPP38, TUT4, NUS1P3, SNRPF, FASLG, HDC, ATR, SUPV3L1, FLJ11292, USP19, CSF2, ADGRB1, DBP, SGCA, PRX,
ATG3, ARHGAP26, ZNF440, TRPC5, ZNHIT2, ACTL6B, TRAF5, NACA2, ZNF611, TTLL12, TRAV8-3, ANGEL1, UCP2, RPS13, CLUH, AIP, PNP, CLEC4A, IRAK4, POLD3, KLK14, IKZF1, COPE, VPREB1, KNTC1,
LETMD1, ELAPOR1, CCDC88C, CRLF3, RPS18, TNIP2, TNIP1, EGF, FDX1, TNR, GLP1R, LTC4S, MCF2L2, PKD1L1-AS1, RANBP1, PPP6R3, OGG1, COX7A2, ARHGDIB, POLR3G, ZNF518A, DGCR11, PARP8, ZNF343, HFE,
SLC35F5, SEMG2, MSR1, RHOG, SLC6A4, CPLANE1, AP3S1, ATP1B4, HERC1, POLR2B, CYP11B1, FGF12, RNF32, SUZ12P1, AMFR, NTHL1, ZMYND10, TNK2, ZMYM2, RRP1B, A1CF, DNMBP, MSTN, MDM2, LTA,
UBE2J1, PECAM1, AHI1, CASP10, ALPL, CD47, AGTR1, AGAP2, DNMT3L, FSTL4, LYPD3, OCA2, AMT, NFATC1, HSD17B6, PCDHGB6, CYP2B6, PRRX2, ADGRF5, MST1, ICAM2, SLIT1, RASGRF1, CD93, SIX3,
PVRIG, RLBP1, CDX2, PRKCB, TMPRSS2, FKBP5, LIMD2, ZNF783, SLC6A3, C2orf72, GRIK5, AADAC, SEZ6L, MARK4, HOXA2, LPAR4, FIG4, TRIM10, SLCO1A2, REM1, PP14571, ST6GALNAC4, RIMS3, PAX3, RPS4Y1,
RNF25, TNNI1, CBR4, MYH11, NLRX1, ZNF804A, SOCS3, FAM131B, ANKRD36, TRAF6, NRXN3, LDB3, CYP1A2, CEP290, OXA1L, TPCN1, CCDC198, SLC13A1, ALDH3B2, NABP1, DPT, NAA38, MYOZ1, NFKBIB, PLCL2,
FOXL1, ZKSCAN3, CRACDL, BPTF, KNG1, COQ9, TBK1, MGC12488, ZMYM5, IGLV2-23, MLST8, MAPK8IP2, FAM53B, DYNC2LI1, ATP5ME, PTPN2, UBR5, CTRC, CSPP1, IMPDH1, RIPPLY3, CYTH1, C1orf50, CNPY3, TXN,
RPL41, PSME3IP1, DECR2, LINC00472, BCAN, ULK4, BTN3A3, USP29, EIF2AK3, ZFC3H1, LYVE1, MASP2, PLG, SCAND2P, ARIH2, DRC8, PWAR5, TIGD6, RUFY1, ITGB1BP2, OSM, BCL2, ISG20, ATP1A3, NIPAL3,
ANXA2P3, GPR162, DEF8, SLC22A1, NOP2, ELP1, BRD7P3, IL17A, CD1C, CMC4, FAM149B1, PIK3CG, AP1B1, TEC, KDM4B, PIAS2, ITGA2B, AHCY, HOXD3, CNTLN, TCAP, MARCKSL1, IGLV1-40, DTX4, IL1R2,
CAMLG, SEH1L, SSX5, TARDBP, RAI1, GGA1, HTR7P1, PRO2012, LUZP1, FUT7, SMAP1, DDX25, DSG3, VSX1, WSCD2, GRM4, MYH8, MYO9B, PGS1, SLC52A1, CYP7A1, NPHS1, PYY2, DLAT, GRAMD1C,
CNOT9, KERA, TAF5, ACE, UTP6, THAP4, CCS, RNFT1, FCGBP, GAB1, CCNB1IP1, DELE1, ARL4D, CD1E, DGKG, RPS6KA1, SETD1B, DLG2, PGK2, COMMD8, CHRNB3, RHOF, SREBF2, DGCR5, VPS37A,
RGN, UCP3, VRK3, PARG, LPXN, NISCH, GLMN, SNRPE, MAP1LC3C, NELFA, TPP2, ZNF35, RAB6B, ORAI2, DYRK4, ANKRD40, IFNGR2, OSGIN1, POLR3E, ZNF263, SLC36A1, DDX24, MIR9-1HG, ZNF391, STRN,
ZNF556, BTG2, RAB33A, KYAT1, CDH17, DOCK2, WFDC2, VIPR1, ATP2A3, RASSF2, IL2RG, PHEX, TM4SF4, H2AC13, PCDHA5, PTPRC, IFIT2, SLC12A8, C5, ABCA8, HCP5, GPR35, BEND5, NKTR, ARHGAP45,
APOB, CD69, COL8A2, SH3BP2, MAP3K1, RAD17, FLJ11710, CHRND, SPDEF, WIPF1, MRPL57, GTPBP4, MYLK3, TIPRL, KRT6A, H1-4, ITPA, ZNF767P, BLZF1, SNRPA, RALBP1, USP6, SCN11A, FH, FBXO42,
TSPAN2, DOLPP1, APEX1, DPH2, GRAMD4, ACVR2B, G3BP1, TTF2, MXD3, RUBCNL, SPTLC3, MYO19, EXOSC5, CCL8, TUBA3D, EHD1, PKD2L1, SSUH2, FAS, MMP20, RCE1, B3GALT2, NAGLU, CUTC, UTP14A,
PBRM1, SAP30L, SCO2, TRMT5, EIF2B5, GML, HIGD2A, PEX14, CETN3, ELF1, TSHB, GPR85, ZRSR2, MMP12, VAMP8, POLG, KDM6B, ARFRP1, TRAF2, TMEM156, CPB2, GRAP, COA7, LSM14A, CAMKK2,
INSRR, IMP4, MRPL44, CROT, GNL3, BARX1, MGA, KIF1A, IDH3A, DEAF1, ZNF232, WEE1, POLH, MAPKAPK5, VPS50, INF2, ZSWIM8, EXO5, GMPPB, HPCAL4, EPO, FCF1, LY9, MNDA, GRK4

Gene set: HL60
Human acute myeloid leukemia established from the peripheral blood of a 35-year-old woman with acute myeloid leukemia (AML FAB M2) in 1976. (BRENDA Tissue and Enzyme Source Ontology, BTO_0000738)
